Organism: Mus musculus
Source: Mouse Genome Informatics, Mammalian Phenotype annotations of single-gene genotypes

Genes whose perturbation gives this phenotype (16):
- Met (met proto-oncogene, receptor tyrosine kinase): Met<tm1Cpo>/Met<tm1Cpo> PMID:8898205
- Capn2 (calpain 2): Capn2<tm1Tcs>/Capn2<tm1Tcs> PMID:21791606
- Slc20a1 (solute carrier family 20, member 1): Slc20a1<tm1.2Lbek>/Slc20a1<tm1.2Lbek> PMID:20161774
- Samd1 (sterile alpha motif domain containing 1): Samd1<tm1Pfi>/Samd1<tm1Pfi> PMID:36810619
- Fgfrl1 (fibroblast growth factor receptor-like 1): Fgfrl1<tm1.1Ptew>/Fgfrl1<tm1.1Ptew> PMID:19383940
- Tlk2 (tousled-like kinase 2 (Arabidopsis)): Tlk2<tm1Strc>/Tlk2<tm1Strc> PMID:28708136
- Psph (phosphoserine phosphatase): Psph<tm1.1(KOMP)Vlcg>/Psph<tm1.1(KOMP)Vlcg>
- Alkbh1 (alkB homolog 1, histone H2A dioxygenase): Alkbh1<tm1.1Lpkn>/Alkbh1<tm1.1Lpkn> PMID:18163532
- Itgb3 (integrin beta 3): Itgb3<tm1Hyn>/Itgb3<tm1Hyn> PMID:9916135
- Bcl9l (B cell CLL/lymphoma 9-like): Bcl9l<tm1Taki>/Bcl9l<tm1Taki> PMID:22109522
- Ggnbp2 (gametogenetin binding protein 2): Ggnbp2<Gt(IST12476F10)Tigm>/Ggnbp2<Gt(IST12476F10)Tigm> PMID:26764350
- Fzr1 (fizzy and cell division cycle 20 related 1): Fzr1<tm1.1Mama>/Fzr1<tm1.1Mama> PMID:18552834
- Mecom (MDS1 and EVI1 complex locus): Mecom<tm1Mmor>/Mecom<tm1Mmor> PMID:9256345
- Ccn1 (cellular communication network factor 1): Ccn1<tm1Lfl>/Ccn1<tm1Lfl> PMID:12446788
- Pak4 (p21 (RAC1) activated kinase 4): Pak4<tm1Amin>/Pak4<tm1Amin> PMID:19464366
- Cul4b (cullin 4B): Cul4b<tm1.1Yxg>/Cul4b<+> PMID:22606329

Phenotype: pale placenta
placenta lacking normal reddish coloration, often refers to bloodless condition
Identifier: MP:0004266
Parent terms: is a abnormal placenta morphology
